Organism: Mus musculus
Source: Mouse Genome Informatics, Mammalian Phenotype annotations of single-gene genotypes

Genes whose perturbation gives this phenotype (8):
- Adam17 (a disintegrin and metallopeptidase domain 17): Adam17<tm1.1Bbl>/Adam17<tm1.1Bbl> PMID:17709479
- Brd2 (bromodomain containing 2): Brd2<em1(IMPC)Wtsi>/Brd2<em1(IMPC)Wtsi>
- Zfpm2 (zinc finger protein, multitype 2): Zfpm2<tm1Jml>/Zfpm2<tm1Jml> PMID:10888889
- Foxc1 (forkhead box C1): Foxc1<tm1Blh>/Foxc1<tm1Blh> PMID:10479458
- Actn2 (actinin alpha 2): Actn2<em1Kage>/Actn2<em1Kage> PMID:36899856
- Hectd1 (HECT domain E3 ubiquitin protein ligase 1): Hectd1<b2b327Clo>/Hectd1<b2b327Clo>
- Hspg2 (perlecan (heparan sulfate proteoglycan 2)): Hspg2<tm1Ref>/Hspg2<tm1Ref> PMID:12142349
- Gja1 (gap junction protein, alpha 1): Gja1<tm1Kdr>/Gja1<tm1Kdr> PMID:7892609

Further genes annotated to more specific terms (49):
b2b2187Clo Tcf7l2 Ltap1 Wdpcp Fuz Ssr2 Cirsr D930028M14Rik b2b1297Clo Cplane1 Cc2d2a b2b1941Clo Kif15 B9d2 Sh3pxd2a Capza2 b2b1117Clo Matr3 Tfap2a Plce1 Nfatc1 b2b999Clo Adam19 Smad6 Gata4
Dock1 Prrc2b Vgll4 Tgfb2 b2b3121Clo b2b1929Clo Trappc9 Ntrk3 Fgfrl1 Wrn Ackr3 H13 b2b1580Clo Dnah11 Hey2 b2b246Clo Hbegf Phc1 Ntf3 Cxcl16 Egr2 Efnb2 Galnt1 Hoxa3

Phenotype: abnormal pulmonary valve morphology
any structural anomaly of the valve between the right ventricle and the pulmonary trunk, and contains three cusps, the anterior, right posterior and left posterior cusps, attached to an outer fibrous ring (annulus)
Identifier: MP:0002748
Synonyms: abnormal pulmonic valve morphology; abnormal right arterial valve morphology; abnormal right semi-lunar valve morphology; abnormal right semilunar valve morphology
Parent terms: is a abnormal semilunar valve morphology; is a abnormal heart right ventricle outflow tract morphology
Child terms with annotated genes: pulmonary valve stenosis (18); pulmonary valve atresia (12); enlarged pulmonary valve (6); thick pulmonary valve (17); abnormal pulmonary valve cusp morphology (27); patent pulmonary valve (1); abnormal pulmonary valve development (2)
